Organism: Homo sapiens
Source: Harmonizome dataset InterPro Predicted Protein Domain Annotations
Set type: protein domain
Association: protein-protein domain associations by sequence similarity to domain signatures
Measurement: association by computational motif search

Genes (35):
- FABP9 (fatty acid binding protein 9)
- LCN8 (lipocalin 8)
- RBP1 (retinol binding protein 1)
- FABP12 (fatty acid binding protein 12)
- CRABP1 (cellular retinoic acid binding protein 1)
- LCN10 (lipocalin 10)
- LCN6 (lipocalin 6)
- LCN2 (lipocalin 2)
- FABP7 (fatty acid binding protein 7)
- PTGDS (prostaglandin D2 synthase)
- C8G (complement C8 gamma chain)
- CRABP2 (cellular retinoic acid binding protein 2)
- RBP5 (retinol binding protein 5)
- PMP2 (peripheral myelin protein 2)
- LCN1 (lipocalin 1)
- OBP2B (odorant binding protein 2B)
- LCNL1 (lipocalin like 1)
- RBP4 (retinol binding protein 4)
- APOD (apolipoprotein D)
- OBP2A (odorant binding protein 2A)
- LCN15 (lipocalin 15)
- LCN12 (lipocalin 12)
- RBP7 (retinol binding protein 7)
- FABP5 (fatty acid binding protein 5)
- LCN9 (lipocalin 9)
- FABP3 (fatty acid binding protein 3)
- ORM2 (orosomucoid 2)
- FABP2 (fatty acid binding protein 2)
- RBP2 (retinol binding protein 2)
- FABP6 (fatty acid binding protein 6)
- FABP1 (fatty acid binding protein 1)
- PAEP (progestagen associated endometrial protein)
- AMBP (alpha-1-microglobulin/bikunin precursor)
- FABP4 (fatty acid binding protein 4)
- ORM1 (orosomucoid 1)

Set: Calycin
Link: https://www.ebi.ac.uk/interpro/entry/IPR012674
